# positive regulation of retrograde axon cargo transport

Organism: Canis lupus familiaris
Source: Gene Ontology annotations
Aspect: biological process
Evidence codes: IEA electronic annotation

Any process that activates or increases the frequency, rate or extent of retrograde axon cargo transport.

Genes annotated directly (1):
- RUFY4 (RUN and FYVE domain containing 4): involved in, IEA

Identifier: GO:2001019
Synonyms: positive regulation of retrograde axonal transport
Parent terms: is a positive regulation of intracellular transport; is a regulation of retrograde axon cargo transport
Regulates: positively regulates retrograde axonal transport
